Decreased Circulating Chloride Level (MP:0003020)
Mus musculus, Enrichr library KOMP2 Mouse Phenotypes 2022

Set type: genes associated with a phenotype
Resource: https://www.mousephenotype.org/

Genes (48):
Abhd8, Acsl4, Adad1, Adcy9, Agpat1, Aldh16a1, Ap4e1, Apoc4, Asb1, Atf2, Btbd8, Chn1, Cpa2, Cpe, Cyb561, Dll1, Dusp4, Eif4g2, Farsa, Foxo3, Gar1, Gipc3, Hmbox1, Hsd17b1, Hspa5,
Insig1, Ipp, Kctd10, Kmt2d, Lepr, Lrba, Phip, Ppp1r35, Prkab1, Proser2, Ptges2, Rin3, Rnf144a, Rnf25, Slc12a1, Slc25a4, Stk39, Stx19, Tbc1d4, Tmt1b, Unc80, Vmp1, Zbtb24
